Relations of Homo sapiens TGM3 in MSigDB transcription factor motif sets, through Pathway Commons

TGM3 has its expression controlled by ATP12A; BACH1; CEBPA; ETS2; JUN; MEIS1; POU2F1; VSX1.